Kinase: PASK (PAS domain containing serine/threonine kinase)
Organism: Homo sapiens
Source: KEA3, PhosphoSitePlus 2021 library
Content: substrates from PhosphoSitePlus

Substrates (3):
EEF1A1 PASK WDR5
